Relations of Homo sapiens GLI2 in curated interaction databases, through Pathway Commons

GLI2 interacts with ANKHD1 (IntAct/BioGRID) [PMID 35140242]; AR (BioGRID) [PMID 29429990]; ATG16L1 (BioGRID) [PMID 37689310]; BTRC (IntAct/BioGRID) [PMID 25670079, 29429990]; C2orf49 (BioGRID) [PMID 33961781]; CARM1 (BioGRID) [PMID 33961781]; CEP152 (IntAct/BioGRID) [PMID 35140242]; CEP85 (IntAct/BioGRID) [PMID 35140242]; CNOT1 (IntAct/BioGRID) [PMID 35140242]; CNOT3 (IntAct/BioGRID) [PMID 35140242]; CNOT9 (IntAct/BioGRID) [PMID 35140242]; COP1 (BioGRID) [PMID 37689310]; CPVL (IntAct/BioGRID) [PMID 35140242]; CREB1 (BioGRID/HPRD) [PMID 10074179]; CUL3 (BioGRID) [PMID 27477274]; DLG4 (IntAct) [PMID 19243221]; EGLN3 (IntAct/BioGRID) [PMID 26972000]; FBXW11 (HPRD) [PMID 16651270]; GLI3 (IntAct/BioGRID) [PMID 35140242]; GLI4 (IntAct) [PMID 19243221]; GRPEL1 (IntAct/BioGRID) [PMID 35140242]; HDAC1 (BioGRID) [PMID 20081843]; HDAC6 (BioGRID) [PMID 33895473]; HERC1 (IntAct/BioGRID) [PMID 35140242]; HNRNPL (BioGRID) [PMID 28611215].
GLI2 interacts with HSPA4L (IntAct/BioGRID) [PMID 35140242]; HSPH1 (IntAct/BioGRID) [PMID 35140242]; KDM2B (IntAct/BioGRID) [PMID 35140242]; KIF7 (IntAct/BioGRID) [PMID 19549984, 19592253, 19666503, 33961781, 35140242]; LGALS3BP (IntAct/BioGRID) [PMID 35140242]; MID1IP1 (IntAct/BioGRID) [PMID 35140242]; MIDN (IntAct/BioGRID) [PMID 35140242]; MKRN2 (BioGRID) [PMID 32460013]; OFD1 (IntAct/BioGRID) [PMID 35140242]; OTUB2 (BioGRID) [PMID 30241937]; PCM1 (IntAct/BioGRID) [PMID 35140242]; PPP2CA (IntAct/BioGRID) [PMID 35140242]; PPP2R1A (IntAct/BioGRID) [PMID 35140242]; PPP2R2A (IntAct/BioGRID) [PMID 35140242]; PSMA3 (IntAct/BioGRID) [PMID 35140242]; PSMC2 (IntAct/BioGRID) [PMID 35140242]; PSMC3 (IntAct/BioGRID) [PMID 35140242]; PSMD1 (IntAct/BioGRID) [PMID 35140242]; RET (BioGRID) [PMID 35140242]; RGPD1 (IntAct/BioGRID) [PMID 35140242]; RGPD2 (BioGRID) [PMID 35140242]; RNF4 (BioGRID) [PMID 29180619]; RPS27A (HPRD) [PMID 16651270]; SKI (BioGRID/HPRD) [PMID 12435627]; SMAD2 (IntAct) [PMID 25670079].
GLI2 interacts with SMAD3 (IntAct) [PMID 25670079]; SMAD4 (IntAct) [PMID 25670079]; SPOP (IntAct/BioGRID) [PMID 25204354, 28032859, 28805822, 35140242]; STK36 (BioGRID/HPRD) [PMID 10806483]; SUFU (IntAct/BioGRID/HPRD) [PMID 10564661, 12068298, 19371734, 33961781, 35140242]; SUMO1 (IntAct/BioGRID) [PMID 35140242]; TAF9 (BioGRID) [PMID 26282181]; TBP (BIND) [PMID 11160734]; TLE3 (BioGRID) [PMID 37689310]; TNRC6B (IntAct/BioGRID) [PMID 35140242]; TSG101 (IntAct/BioGRID) [PMID 35044719]; UBA52 (HPRD) [PMID 16651270]; UBB (HPRD) [PMID 16651270]; UBC (HPRD) [PMID 16651270]; UBE2I (IntAct/BioGRID) [PMID 35140242]; USP21 (BioGRID) [PMID 27621083]; USP7 (BioGRID) [PMID 26120032]; VIRMA (BioGRID) [PMID 29507755]; YWHAZ (IntAct) [PMID 25670079]; ZIC1 (BioGRID/HPRD) [PMID 11238441]; ZIC2 (BioGRID/HPRD) [PMID 11238441]; ZNF521 (BioGRID) [PMID 31558698]; ZSCAN18 (IntAct/BioGRID) [PMID 35140242].
GLI2 is in a complex with SUFU (IntAct) [PMID 14681455].